Phenotype: kyphoscoliosis
Species: Mus musculus
Database: Mouse Genome Informatics, Mammalian Phenotype annotations of single-gene genotypes
Description: kyphosis combined with scoliosis
Identifier: MP:0000069
Synonyms: scoliokyphosis
Parent terms: is a kyphosis; is a scoliosis

Genes whose perturbation gives this phenotype (30):
- Acp2 (acid phosphatase 2, lysosomal): Acp2<tm1Psa>/Acp2<tm1Psa> PMID:9228031
- Casr (calcium-sensing receptor): Casr<tm1Ces>/Casr<tm1Ces> PMID:7493018
- Cbs (cystathionine beta-synthase): Cbs<tm1Unc>/Cbs<tm1Unc> PMID:15622513
- Clcn3 (chloride channel, voltage-sensitive 3): Clcn3<tm1Suc>/Clcn3<tm1Suc> PMID:12059962
- Col12a1 (collagen, type XII, alpha 1): Col12a1<tm1Debi>/Col12a1<tm1Debi> PMID:24334604
- Col1a1 (collagen, type I, alpha 1): Col1a1<Aga2>/Col1a1<+> PMID:18248096
- Crtap (cartilage associated protein): Crtap<tm1Brle>/Crtap<tm1Brle> PMID:17055431
- Elp1 (elongator complex protein 1): Elp1<tm1.2Id>/Elp1<tm1.2Id> PMID:22922231; Elp1<tm1.1Id>/Elp1<tm1.2Id> PMID:22922231
- Fgfr3 (fibroblast growth factor receptor 3): Fgfr3<tm1Led>/Fgfr3<tm1Led> PMID:8601314; Fgfr3<m1J>/Fgfr3<m1J>; Fgfr3<tm1Dor>/Fgfr3<tm1Dor> PMID:25852647
- Flnb (filamin, beta): Flnb<Gt(BGB085)Byg>/Flnb<Gt(BGB085)Byg> PMID:17360453
- Grm1 (glutamate receptor, metabotropic 1): Grm1<crv4>/Grm1<crv4> PMID:16964410
- Hes7 (hes family bHLH transcription factor 7): Hes7<M1Btlr>/Hes7<+> PMID:34142127
- Hvf: Hvf/Hvf<+> PMID:30283900
- Inha (inhibin alpha): Inha<tm1Bay>/Inha<tm1Bay> PMID:8090730
- Itpk1 (inositol 1,3,4-triphosphate 5/6 kinase): Itpk1<Gt(DTM066)Byg>/Itpk1<Gt(DTM066)Byg> PMID:19482943
- kkt (kyphoscoliosis kinked tail): kkt/kkt PMID:10656775
- Kl (klotho): Kl<ecalc1>/Kl<ecalc1> PMID:25860694; Kl<ecalc2>/Kl<ecalc2> PMID:25860694
- Ky (kyphoscoliosis peptidase): Ky<ky>/Ky<ky> PMID:7864091
- Lama2 (laminin, alpha 2): Lama2<dy-Pas>/Lama2<dy-Pas> PMID:12609503
- Lmna (lamin A): Lmna<tm1Stw>/Lmna<tm1Stw> PMID:10579712
- Mecom (MDS1 and EVI1 complex locus): Mecom<tm1Aspe>/Mecom<tm1Aspe> PMID:24316420
- Mgat2 (mannoside acetylglucosaminyltransferase 2): Mgat2<tm1.1Jxm>/Mgat2<tm1.1Jxm> PMID:11805078
- P3h1 (prolyl 3-hydroxylase 1): P3h1<tm1Dgen>/P3h1<tm1Dgen> PMID:20363744
- sb (stub): sb/sb
- Slc6a8 (solute carrier family 6 (neurotransmitter transporter, creatine), member 8): Slc6a8<tm1e(KOMP)Wtsi>/Y PMID:30013483
- Smad3 (SMAD family member 3): Smad3<tm1Cxd>/Smad3<tm1Cxd> PMID:11285272
- Son (Son DNA binding protein): Son<em1.1Bcgen>/Son<+> PMID:38290089
- Syne1 (spectrin repeat containing, nuclear envelope 1): Syne1<tm1.1Mcn>/Syne1<tm1.1Mcn> PMID:19008300
- Traf4 (TNF receptor associated factor 4): Traf4<tm1Mrio>/Traf4<tm1Mrio> PMID:11943846
- Trps1 (transcriptional repressor GATA binding 1): Trps1<tm1.1Shiv>/Trps1<+> PMID:12446778
